# FIIN-1

Organism: Homo sapiens
Source: Probes & Drugs

Targets (4):
- FGFR2 (fibroblast growth factor receptor 2): inhibitor; covalent; biochemical pActivity 8.43
- FGFR4 (fibroblast growth factor receptor 4): inhibitor; covalent; biochemical pActivity 6.65
- FGFR3 (fibroblast growth factor receptor 3): inhibitor; covalent; biochemical pActivity 8.07
- FGFR1 (fibroblast growth factor receptor 1): inhibitor; covalent; biochemical pActivity 8.04; cellular pActivity 7.85
